U7 snRNA binding
Rattus norvegicus, Gene Ontology annotations

Binding to a U7 small nuclear RNA (U7 snRNA).

Identifier: GO:0071209
Parent terms: is a snRNA binding
Aspect: molecular function
Evidence codes: IBA biological aspect of ancestor; IEA electronic annotation; ISO sequence orthology

Genes annotated directly (3):
- Lsm10 (LSM10, U7 small nuclear RNA associated): enables, IBA; ISO
- Lsm11 (LSM11, U7 small nuclear RNA associated): enables, IEA; ISO
- Snrpd3 (small nuclear ribonucleoprotein D3 polypeptide): enables, ISO
